Organism: Homo sapiens
Source: Enrichr library Rummagene signatures
Set type: gene sets mined from supplementary tables of open-access papers
Resource: https://rummagene.com/

Labelled down (46):
CEMIP, PKP1, MESD, POU3F3, FAM3A, IGFN1, CLUH, SLC10A3, MED31, ADIPOR1, IGF2, METTL16, IKBKG, PAFAH1B1, RABIF, FAM50A, EMD, LAGE3, SLC13A5, PLB1, ATP6AP1, G6PD, GDI1, FBXO39, ABHD17C,
NPPC, SLC8A1, UCK1, TH, KIAA0753, PRRC2B, DNASE1L1, MRPS9, PLXNA3, XAF1, RNF32, LMBR1, FLNA, POMT1, FOSL2, BABAM2, TXNDC17, WDR75, KLHL12, UBL4A, RAPGEF1

Set: PMC9036065-Table8.XLSX-SP42 Vs SP LP21 Down-Targets
Study: PMC9036065
